# XMP salvage

Organism: Escherichia coli K-12
Source: Gene Ontology annotations
Aspect: biological process
Evidence codes: IBA biological aspect of ancestor; IEA electronic annotation; IMP mutant phenotype

Any process which produces xanthosine monophosphate from derivatives of it, without de novo synthesis.

Genes annotated directly (1):
- gpt (xanthine-guanine phsophoribosyltransferase): acts upstream of or within, IMP PMID:820683 | involved in, IBA; IEA

Identifier: GO:0032265
Parent terms: is a XMP biosynthetic process; is a purine ribonucleotide salvage
